GO term: glycophagy
Species: Arabidopsis thaliana
Database: Gene Ontology annotations
Description: The selective degradation of glycogen by macroautophagy.
Identifier: GO:0061723
Parent terms: is a glycogen catabolic process; is a macroautophagy
Aspect: biological process
Evidence codes: IBA biological aspect of ancestor

Genes annotated directly: involved in, IBA (10):
- ATG18D (autophagy 18 D-like protein)
- G18E (autophagy-related protein 18E)
- ATG10 (autophagocytosis-associated family protein)
- AtATG18a (Transducin/WD40 repeat-like superfamily protein)
- ATG2
- ATG3 (autophagy 3 (APG3))
- ATG18C (autophagy-like protein)
- ATG12A (Ubiquitin-like superfamily protein)
- APG12B (Ubiquitin-like superfamily protein)
- ATG18B (autophagy 18 B-like protein)
